# MP_DELAYED_ALLANTOIS_DEVELOPMENT

Organism: Mus musculus
Source: MSigDB 2026.2.Mm, Mammalian Phenotype Ontology

late onset of development of the fetal membrane which contributes to the formation of the umbilical cord and placental blood vessels

Members (5):
- Bmp2 (bone morphogenetic protein 2)
- Bmp8b (bone morphogenetic protein 8b)
- Smad1 (SMAD family member 1)
- Tbx4 (T-box 4)
- Trim28 (tripartite motif-containing 28)

Exact source: MP:0004558
